Organism: Homo sapiens
Source: Enrichr library Jensen COMPARTMENTS
Set type: proteins located in a subcellular compartment
Resource: http://compartments.jensenlab.org/

Genes (362):
STRADB, FUT1, CSTA, SPINK1, NCOR2, PCDH8, HTRA1, TRW-CCA7, TCOF1, TJAP1, IL6, UGDH, PAQR7, TWIST2, UMOD, ASPSCR1, DNTTIP2, KRT74, RNF167, PORCN, UBAC1, IL10, BCAN, XPNPEP2, GP2,
KRTAP12-1, VDAC1, GMDS, MBP, RAD51, STX2, SALL2, KRTAP10-1, STX1A, DSC3, NDNF, TWIST1, CD4, TRA-TGC7, FAS-AS1, CD40LG, DDX43, WNT2, ACHE, CNTF, DDIT3, ST8SIA2, KRT13, PVALB, UPK1A,
EPO, MARCKSL1, AK1, TSNAX, TM2D3, GPBP1, FLAD1, CPZ, TP53, SLC6A17, PAPOLG, BDNF, LHX8, YJU2B, CALB2, PAX8, STATH, CCL2, ARAF, CD79A, CLP1, SSH3, CINP, STC1, TLR4,
SHMT1, MMAA, SERPINF2, PTPRN, MGAT4C, B4GALT6, ADCY10, F12, CSF2, KLK4, CA14, SRC, KRT37, BRCA2, PDCL3, GALP, RNASE3, PIGG, IL4, GLB1L, CLPP, GFAP, GLI3, C6orf15, RHO,
NANP, TYRO3, GREM2, INTS6, KRT4, CSF1R, EQTN, XCL1, EPN2, CDSN, SUMF2, MIAT, TAC1, FUZ, ZNF366, FAM3B, LDAH, CD46, FAR2, HRC, ICAM1, SENP7, TCF4, LCN1, CHAT,
ANPEP, PRR5, RRAGA, ESPL1, SATB2, SLC35D2, ASZ1, IL1A, PXYLP1, MSRB2, CAMP, HTR1A, MRS2, FABP7, CEACAM3, CALB1, GCSAM, TBC1D24, NES, SRM, PXN, ARPP21, CTSA, ICE1, COMP,
CLEC2A, KRTAP10-5, FGF2, PLAGL1, GPLD1, URB1, CEACAM1, EFEMP1, TMEM131, BAG6, PDE11A, SNORD81, UPK3A, EOMES, PAEP, OPRPN, COG6, SMOX, TP63, ACKR1, FOLR1, MYZAP, PTPN13, LINC01089, SELE,
EPN3, FOS, SERPINB6, LGALS7, IL17A, IREB2, PLPP6, USE1, EEF1A2, NTF4, S100A8, FANCC, GAPDH, CD55, MYD88, CCK, RNF112, REG3A, OLIG2, C4BPA, ANGPTL6, CSHL1, HAS1, IFNG, MUC5B,
ST13, ADGRG1, PTAFR, CIAO3, HDAC11, CXCL8, CA4, SST, SH3BP5, CYGB, ANKS1B, DLL1, CYP27A1, GYPB, WDR7, ZNF174, SIX3, LGALS7B, MAMLD1, B3GALNT1, CHRNB2, ZMYM2, SSH2, CDK5R2, B4GALT4,
HMBS, AGBL1, SCT, PDYN, DSE, TLR5, CEACAM6, BRCA1, CMAS, SHD, NSG2, SNORA73B, AGL, RPA1, LUC7L3, PGPEP1, TLR2, CA13, CD209, GALE, PTGS2, IL1B, AGBL2, POU2F1, LONP1,
NTRK1, GOLPH3, MUC4, PSEN1, TSPEAR, PPIE, SPI1, NGF, ANKRD54, ZNF135, CYP4V2, EPHA3, HMGA2, RBMS2, CFB, NEU1, GIN1, B3GNT5, TAPBP, STH, SAMHD1, PPP1R8, SPG7, PLG, NPL,
KLHL27, TRIM71, ERICD, ESD, NDUFAB1, IL17B, MMADHC, DHX9, MYOM2, CTTNBP2, CEACAM5, PPP3CA, FGF9, ARSD, SKA2, DEFB4A, ANXA6, PRF1, DMBT1, PHEX, DNASE1L1, PAX2, AGBL3, TNF, VTN,
SRGN, TXNL4B, H1-3, CD248, POU3F4, SERPINB3, MUC13, MPEG1, TOB1, PNPLA6, ADAM8, SAA4, OVGP1, LTB, NGFR, CA1, OMA1, HSPD1, IGSF11, ENTPD1, PAQR5, CKAP2, EMD, LHX9, VCX,
NPHS1, PDHX, GAL, FZD10, SAA1, CDHR2, ITGAM, TF, ATP7B, NECTIN1, PEG3, SELPLG, SERPINH1, ACP7, MUC20, PERP, NTF3, SCARNA28, PRNA, CBL, CCL20, EBF3, ANKRD42, CFAP97, MCHR2,
CCL5, GAP43, RRAGB, PYURF, CLPB, CD2, HTR7, FAM20C, JUN, SACK1H, PRADC1, CNTN2

Set: Pilus
